# Retinitis Pigmentosa Superpanel

Organism: Homo sapiens
Source: PanelApp Australia gene panels (green: diagnostic grade; amber: borderline; red: low evidence)

Genes on the panel (146):
- RDH12 (retinol dehydrogenase 12): green, (both monoallelic and biallelic; Leber congenital amaurosis 13, 612712; Retinitis Pigmentosa); (biallelic; Leber congenital amaurosis 13, 612712; RDH12-related recessive retinopathy MONDO:0800099) PMID:15258582 PMID:32014858
- C1QTNF5 (C1q and TNF related 5): green, (monoallelic; Retinal degeneration, late-onset, autosomal dominant MIM#605670) PMID:33949280 PMID:12944416
- CRB2 (crumbs cell polarity complex component 2): amber, (biallelic; Retinitis pigmentosa) PMID:30593785 PMID:31438467
- LCA5 (lebercilin LCA5): green, (biallelic; Leber congenital amaurosis 5, 604537)
- ADIPOR1 (adiponectin receptor 1): amber, (both monoallelic and biallelic; syndromic retinitis pigmentosa; non-syndromic autosomal dominant retinitis pigmentosa) PMID:26662040 PMID:25736573
- CDHR1 (cadherin related family member 1): green, (biallelic; Achromatopsia, Cone, and Cone-rod Dystrophy; Cone-Rod Dystrophy, Recessive)
- PRKCG (protein kinase C gamma): red, (monoallelic; Retinitis pigmentosa 11 MIM#600138) PMID:9545390 PMID:16828200
- DHX38 (DEAH-box helicase 38): amber, (biallelic; Retinitis pigmentosa 84, MIM#618220) PMID:24737827 PMID:30208423
- RPGR (retinitis pigmentosa GTPase regulator): green, (x-linked; Cone-rod dystrophy, X-linked, 1, 304020; Macular degeneration, X-linked atrophic, 300834)
- AHI1 (Abelson helper integration site 1): green, (biallelic; nonsyndromic retinitis pigmentosa; Joubert syndrome 17) PMID:28442542
- GUCY2D (guanylate cyclase 2D, retinal): green, (both monoallelic and biallelic; Achromatopsia, Cone, and Cone-rod Dystrophy; Cone-rod dystrophy 6 (AD))
- CERKL (CERK like autophagy regulator): green, (biallelic; Retinitis pigmentosa 26, MIM# 608380) PMID:14681825 PMID:24043777
- ZNF408 (zinc finger protein 408): green, (biallelic; Retinitis pigmentosa 72, MIM# 616469) PMID:25882705 PMID:34259982
- PRPF6 (pre-mRNA processing factor 6): amber, (monoallelic; Retinitis pigmentosa 60, MIM# 613983) PMID:21549338 PMID:32335390
- PROM1 (prominin 1): green, (both monoallelic and biallelic; Stargardt disease 4, 603786; Macular dystrophy, retinal, 2, 608051)
- PRCD (photoreceptor disc component): green, (biallelic; Retinitis pigmentosa 36, MIM# 610599) PMID:16938425 PMID:20507925
- RCBTB1 (RCC1 and BTB domain containing protein 1): green, (biallelic; Retinal dystrophy with or without extraocular anomalies MIM#617175) PMID:27486781
- MVK (mevalonate kinase): amber, (biallelic; Mevalonic aciduria; Hyper-IgD syndrome)
- CHM (CHM Rab escort protein): green, (x-linked; Retinitis pigmentosa; Choroideremia (degeneration of the choriocapillaris, the retinal pigment epithelium, and the photoreceptor of the eye))
- CNGA1 (cyclic nucleotide gated channel subunit alpha 1): green, (biallelic; Retinitis pigmentosa 49, 613756) PMID:33633220 PMID:32705276
- CACNA1F (calcium voltage-gated channel subunit alpha1 F): green, (x-linked; X-linked retinitis pigmentosa) PMID:26075273 PMID:25999675
- NRL (neural retina leucine zipper): green, (biallelic; Enhanced S-cone syndrome 2, MIM# 621371) PMID:39766861 PMID:36140584; (monoallelic; Retinitis pigmentosa 27, MIM#613750; retinitis pigmentosa 27 MONDO:0013402) PMID:10192380 PMID:11039579
- IMPG1 (interphotoreceptor matrix proteoglycan 1): green, (monoallelic; Retinitis pigmentosa, MONDO:0019200) PMID:32817297 | amber, (biallelic; Retinitis pigmentosa, MONDO:0019200; Retinitis pigmentosa 91, MIM#	153870) PMID:32817297
- HGSNAT (heparan-alpha-glucosaminide N-acetyltransferase): green, (biallelic; Retinitis pigmentosa 73)
- PITPNM3 (PITPNM family member 3): red, (monoallelic; Cone-rod dystrophy 5, 600977) PMID:22405330 PMID:17377520
- AGBL5 (AGBL carboxypeptidase 5): green, (biallelic; Retinitis pigmentosa 75 617023)
- TMEM216 (transmembrane protein 216): green, (biallelic; Retinitis pigmentosa, MONDO:0019200, TMEM216-related) PMID:39191256
- C19orf44 (chromosome 19 open reading frame 44): green, (biallelic; Late onset retinal dystrophy, MONDO:0019118) PMID:40079362
- IMPDH1 (inosine monophosphate dehydrogenase 1): green, (monoallelic; Retinitis pigmentosa 10, 180105; Leber Congenital Amaurosis) PMID:16384941
- RP1L1 (RP1 like 1): green, (both monoallelic and biallelic; retinitis pigmentosa; Occult macular dystrophy, 613587) PMID:31833436 PMID:31236346
- TLCD3B (TLC domain containing 3B): green, (biallelic; Cone-rod dystrophy 22, MIM# 619531; Maculopathy)
- SPP2 (secreted phosphoprotein 2): red, (monoallelic; Autosomal dominant retinitis pigmentosa) PMID:26459573
- SAG (S-antigen visual arrestin): amber, (biallelic; Retinitis pigmentosa 47, MIM# 613758) PMID:28549094 PMID:33047631 | red, (monoallelic; Retinitis pigmentosa 47, MIM# 613758) PMID:28549094 PMID:33047631
- PMPCA (peptidase, mitochondrial processing subunit alpha): red, (biallelic; Spinocerebellar ataxia, autosomal recessive 2)
- RBP3 (retinol binding protein 3): green, (biallelic; Retinitis pigmentosa 66, 615233) PMID:19074801 PMID:25766589
- MAK (male germ cell associated kinase): green, (biallelic; Retinitis pigmentosa 62, 614181)
- EYS (EGF-like photoreceptor maintenance factor): green, (biallelic; Retinitis pigmentosa 25, 602772)
- CA4 (carbonic anhydrase 4): red, (monoallelic; Retinitis pigmentosa 17, 600852) PMID:15563508 PMID:15090652
- LRAT (lecithin retinol acyltransferase): green, (biallelic; Leber Congenital Amaurosis; Leber congenital  amaurosis 14)
- CEP162 (centrosomal protein 162): amber, (biallelic; Retinitis pigmentosa MONDO:0019200, CEP162-related) PMID:36862503
- CLRN1 (clarin 1): green, (biallelic; Retinitis pigmentosa 61, 614180)
- USP45 (ubiquitin specific peptidase 45): green, (biallelic; Lebers congenital amaurosis) PMID:30573563
- RPGRIP1 (RPGR interacting protein 1): green, (biallelic; Leber congenital amaurosis 6, 613826; Cone-rod dystrophy 13, 608194)
- TTC8 (tetratricopeptide repeat domain 8): green, (biallelic; Retinitis pigmentosa 51, 613464; Bardet-Biedl syndrome 8, 209900)
- VWA8 (von Willebrand factor A domain containing 8): green, (monoallelic; Retinitis pigmentosa 97, MIM#620422) PMID:37012052 PMID:40638000
- FLVCR1 (FLVCR choline and heme transporter 1): green, (biallelic; Ataxia, posterior column, with retinitis pigmentosa, 609033)
- PRPF4 (pre-mRNA splicing tri-snRNP complex factor PRPF4): green, (monoallelic; Retinitis pigmentosa 70, MIM# 615922) PMID:24419317 PMID:25383878
- IDH3G (isocitrate dehydrogenase (NAD(+)) 3 non-catalytic subunit gamma): green, (x-linked; Retinitis pigmentosa 99, MIM# 301148) PMID:40119724
- PDE6B (phosphodiesterase 6B): green, (biallelic; inherited retinal dystrophy MONDO:0019118) PMID:8394174 PMID:7599633; (monoallelic; Night blindness, congenital stationary, autosomal dominant 2, MIM#163500) PMID:8075643 PMID:17044014
- BBS2 (Bardet-Biedl syndrome 2): green, (biallelic; Bardet-Biedl syndrome 2; Retinitis pigmentosa 74)
- TULP1 (TUB like protein 1): green, (biallelic; Leber congenital amaurosis 15, 613843; Retinitis pigmentosa 14, 600132)
- GUCA1B (guanylate cyclase activator 1B): amber, (monoallelic; Retinitis pigmentosa 48, MIM#613827) PMID:15452722 PMID:26161267
- DYNC2I2 (dynein 2 intermediate chain 2): red, (biallelic; Retinitis pigmentosa) PMID:33124039
- CEP290 (centrosomal protein 290): green, (biallelic; Senior-Loken syndrome 6, 610189; Meckel syndrome 4, 611134)
- RP2 (RP2 activator of ARL3 GTPase): green, (x-linked; Retinitis Pigmentosa, X-linked; Retinitis pigmentosa 2, 312600) PMID:9697692 PMID:10053026
- TRNT1 (tRNA nucleotidyl transferase 1): green, (biallelic; Retinitis pigmentosa and erythrocytic microcytosis)
- ABCA4 (ATP binding cassette subfamily A member 4): green, (biallelic; Macular Degeneration (Dominant); Stargardt disease 1, 248200) PMID:9054934 PMID:30480703
- AMACR (alpha-methylacyl-CoA racemase): green, (biallelic; Alpha-methylacyl-CoA racemase deficiency, MIM#	614307) PMID:21686617 PMID:20821052
- SNRNP200 (small nuclear ribonucleoprotein U5 subunit 200): green, (monoallelic; Retinitis pigmentosa 33, MIM#610359; SNRNP200-related dominant retinopathy MONDO:0800098) PMID:23029027 PMID:26720483
- RAX2 (retina and anterior neural fold homeobox 2): green, (biallelic; Retinitis pigmentosa-95 (RP95), MIM#620102) PMID:30607024
- SLC4A7 (solute carrier family 4 member 7): amber, (biallelic; Retinitis pigmentosa, MONDO:0019200, SLC4A7-related)
- KIZ (kizuna centrosomal protein): green, (biallelic; Retinitis pigmentosa 69, MIM# 615780) PMID:24680887 PMID:31556760
- CLCC1 (chloride channel CLIC like 1): amber, (biallelic; Retinitis pigmentosa 32, MIM# 609913) PMID:30157172
- CRX (cone-rod homeobox): green, (monoallelic; Cone-rod retinal dystrophy-2, 120970; Leber congenital amaurosis 7, 613829)
- CRB1 (crumbs cell polarity complex component 1): green, (both monoallelic and biallelic; Pigmented paravenous chorioretinal atrophy, 172870; Leber congenital amaurosis 8, 613835); (biallelic; Pigmented paravenous chorioretinal atrophy, 172870; Leber congenital amaurosis 8, 613835)
- HK1 (hexokinase 1): green, (monoallelic; Retinitis pigmentosa 79, MIM#  617460) PMID:25316723 PMID:25190649
- CYP4V2 (cytochrome P450 family 4 subfamily V member 2): green, (biallelic; Retinitis pigmentosa; Bietti crystalline corneoretinal dystrophy, 210370)
- FAM161A (FAM161 centrosomal protein A): green, (biallelic; Retinitis pigmentosa 28, 606068; Retinitis pigmentosa 28 MONDO:0011630) PMID:20705278 PMID:20705279
- RGR (retinal G protein coupled receptor): red, (both monoallelic and biallelic; Retinitis pigmentosa 44, 613769) PMID:10581022 PMID:30347075
- OFD1 (OFD1 centriole and centriolar satellite protein): green, (x-linked; Retinitis pigmentosa 23, 300424; Joubert syndrome 10, 300804) PMID:28191358 PMID:22619378
- HKDC1 (hexokinase domain containing 1): red, (biallelic; Retinitis pigmentosa 92, MIM#	619614) PMID:30085091
- ABHD12 (abhydrolase domain containing 12, lysophospholipase): green, (biallelic; nonsyndromic retinitis pigmentosa; Polyneuropathy, hearing loss, ataxia, retinitis pigmentosa, and cataract, 614857) PMID:24697911
- PCARE (photoreceptor cilium actin regulator): green, (biallelic; Retinitis pigmentosa 54)
- BEST1 (bestrophin 1): green, (both monoallelic and biallelic; Microcornea, rod-cone dystrophy, cataract, and posterior staphyloma, 1; Maculopathy, bull's-eye)
- COQ8B (coenzyme Q8B): green, (biallelic; Retinitis pigmentosa MONDO:0019200) PMID:39226897 PMID:25967120
- FSCN2 (fascin actin-bundling protein 2, retinal): red, (monoallelic; Retinitis pigmentosa 30 MIM#607921; Macular degeneration) PMID:16043865 PMID:18450588
- PLA2G5 (phospholipase A2 group V): green, (biallelic; [Fleck retina, familial benign], MIM# 228980) PMID:22137173
- USH2A (usherin): green, (biallelic; Retinitis pigmentosa 39, 613809; Usher syndrome, type 2A, 276901) PMID:12427073 PMID:20507924
- CFAP20 (cilia and flagella associated protein 20): green, (biallelic; Retinitis pigmentosa (MONDO:0019200), CFAP20-related)
- CREB3 (cAMP responsive element binding protein 3): amber, (biallelic; Retinal degeneration, MONDO:0004580, CREB3-related)
- PRPF31 (pre-mRNA processing factor 31): green, (monoallelic; Retinitis pigmentosa 11, 600138) PMID:32014492
- AHR (aryl hydrocarbon receptor): amber, (biallelic; ?Retinitis pigmentosa 85) PMID:29726989
- CLN3 (CLN3 lysosomal/endosomal transmembrane protein, battenin): green, (biallelic; Retinitis pigmentosa; Juvenile neuronal ceroid lipofuscinosis)
- IFT140 (intraflagellar transport 140): green, (biallelic; Retinitis pigmentosa 80, MIM# 617781) PMID:26216056 PMID:26968735
- ARL6 (ARF like GTPase 6): amber, (biallelic; Retinitis pigmentosa 55, 613575; Bardet-Biedl syndrome 3, 209900)
- DYNC2H1 (dynein cytoplasmic 2 heavy chain 1): green, (biallelic; non-syndromic retinitis pigmentosa)
- BAIAP3 (BAI1 associated protein 3): red, (biallelic; Retinitis pigmentosa MONDO:0019200, BAIAP3-related)
- SLC37A3 (solute carrier family 37 member 3): green, (biallelic; Retinitis pigmentosa, MONDO:0019200, SLC37A3-related) PMID:28041643 PMID:35486108
- PRPF3 (pre-mRNA processing factor 3): green, (monoallelic; Retinitis pigmentosa 18, MIM# 601414) PMID:11773002 PMID:27886254
- ZNF513 (zinc finger protein 513): amber, (biallelic; Retinitis pigmentosa 58, 613617)
- ADGRA3 (adhesion G protein-coupled receptor A3): red, (biallelic; Retinitis pigmentosa, MONDO:0019200, ADGRA3-related) PMID:23105016
- NEUROD1 (neuronal differentiation 1): green, (biallelic; Retinitis pigmentosa; Retinopathy) PMID:25477324 PMID:29521454
- BBS1 (Bardet-Biedl syndrome 1): green, (biallelic; Retinitis pigmentosa)
- CWC27 (CWC27 spliceosome associated cyclophilin): green, (biallelic; Retinitis pigmentosa with or without skeletal anomalies, 250410)
- SPATA7 (spermatogenesis associated 7): green, (biallelic; Leber Congenital Amaurosis; Retinitis pigmentosa, juvenile, autosomal recessive, 604232) PMID:31908400 PMID:32799588
- TRIM49 (tripartite motif containing 49): amber, (biallelic; retinitis pigmentosa MONDO:0019200) PMID:40956390
- AIPL1 (AIP like 1 HSP90 co-chaperone): green, (biallelic; AIPL1-related retinopathy (MONDO:0100438))
- ARL3 (ARF like GTPase 3): amber, (both monoallelic and biallelic; Retinitis pigmentosa 83; Joubert syndrome 35) PMID:26936825 PMID:16565502
- NR2E3 (nuclear receptor subfamily 2 group E member 3): green, (biallelic; retinitis pigmentosa 37 MONDO:0012625) PMID:10655056 PMID:11071390; (monoallelic; retinitis pigmentosa MONDO:0019200) PMID:17564971
- KCNJ13 (potassium inwardly rectifying channel subfamily J member 13): green, (biallelic; Leber congenital amaurosis 16 MIM#614186) PMID:25921210 PMID:21763485
- IDH3A (isocitrate dehydrogenase (NAD(+)) 3 catalytic subunit alpha): green, (biallelic; Retinitis pigmentosa, MIM#619007; Leber congenital amaurosis) PMID:31012789 PMID:30478029
- CCT2 (chaperonin containing TCP1 subunit 2): red, (biallelic; Leber's congenital amaurosis) PMID:27645772 PMID:29450543
- SLC39A12 (solute carrier family 39 member 12): red, (biallelic; Retinitis pigmentosa, MONDO:0019200, SLC39A12-related)
- CEP83 (centrosomal protein 83): green, (biallelic; Nephronophthisis 18, MIM# 615862; MONDO:0014374) PMID:24882706 PMID:33938610
- MERTK (MER proto-oncogene, tyrosine kinase): green, (biallelic; Retinitis pigmentosa 38, MIM# 613862) PMID:11062461 PMID:17301963
- IFT172 (intraflagellar transport 172): green, (biallelic; Retinitis pigmentosa 71, MIM#616394) PMID:25168386 PMID:29659833
- SLC66A1 (solute carrier family 66 member 1): green, (biallelic; Retinitis pigmentosa, MONDO:0019200, PQLC2-related)
- SLC7A14 (solute carrier family 7 member 14): red, (biallelic; Retinitis pigmentosa 68, 615725 (3)) PMID:27028480 PMID:24670872
- RHO (rhodopsin): green, (both monoallelic and biallelic; Retinitis pigmentosa 4, autosomal dominant or recessive, 613731; Congenital Stationary Night Blindness); (both monoallelic and biallelic; Retinitis pigmentosa 4, autosomal dominant or recessive, 613731; inherited retinal dystrophy MONDO:0019118) PMID:21174529 PMID:26887858
- RLBP1 (retinaldehyde binding protein 1): green, (both monoallelic and biallelic; Retinitis punctata  albescens; Newfoundland rod - cone dystrophy)
- POC5 (POC5 centriolar protein): green, (biallelic; Ciliopathy, MONDO:0005308, POC5-related) PMID:40590205 PMID:29272404
- SCAPER (S-phase cyclin A associated protein in the ER): red, (biallelic; Intellectual developmental disorder and retinitis pigmentosa MIM#618195) PMID:28794130 PMID:31069901
- ROM1 (retinal outer segment membrane protein 1): green, (monoallelic; Retinitis pigmentosa 7, digenic, 608133) PMID:32036094 PMID:8202715
- RP1 (RP1 axonemal microtubule associated): green, (both monoallelic and biallelic; Retinitis pigmentosa 1, 180100)
- RD3 (RD3 regulator of GUCY2D): green, (biallelic; Leber congenital amaurosis 12, 610612)
- DHDDS (dehydrodolichyl diphosphate synthase subunit): green, (biallelic; Congenital disorder of glycosylation, type 1bb, MIM# 613861) PMID:27343064 PMID:21295283
- ARHGEF18 (Rho/Rac guanine nucleotide exchange factor 18): green, (biallelic; Retinitis pigmentosa 78 617433)
- KLHL7 (kelch like family member 7): green, (monoallelic; Retinitis pigmentosa 42, 612943)
- PRPH2 (peripherin 2): green, (both monoallelic and biallelic; PRPH2-related retinopathy MONDO:1040055); (both monoallelic and biallelic (but biallelic mutations cause a more severe disease form); PRPH2-related retinopathy MONDO:1040055) PMID:26061163 PMID:31618092
- TOPORS (TOP1 binding arginine/serine rich protein, E3 ubiquitin ligase): green, (monoallelic; Retinitis pigmentosa 31, MIM#609923; TOPORS-related retinopathy MONDO:0700233) PMID:17924349 PMID:28041643
- PRPF8 (pre-mRNA processing factor 8): green, (monoallelic; Retinitis pigmentosa 13, MIM#600059; PRPF8-related retinopathy MONDO:0700234) PMID:17061239 PMID:11910553
- CNGB1 (cyclic nucleotide gated channel subunit beta 1): green, (biallelic; Retinitis pigmentosa 45, MIM#613767) PMID:11379879 PMID:15557452
- PDE6G (phosphodiesterase 6G): amber, (biallelic; Retinitis pigmentosa 57, MIM#613582) PMID:20655036
- RPE65 (retinoid isomerohydrolase RPE65): green, (both monoallelic and biallelic; Retinitis  pigmentosa 20; Leber congenital amaurosis 2, 204100); (biallelic; Retinitis  pigmentosa 20; Leber congenital amaurosis 2, 204100)
- IMPG2 (interphotoreceptor matrix proteoglycan 2): green, (both monoallelic and biallelic; Retinitis pigmentosa 56, 613581; Maculopathy,  IMPG2 - related) PMID:32242237
- KIAA1549 (KIAA1549): green, (biallelic; retinitis pigmentosa 86 MONDO:0032834)
- RBP4 (retinol binding protein 4): green, (biallelic; Retinal dystrophy, iris coloboma, and comedogenic acne syndrome MIM#615147) PMID:23189188 PMID:9888420
- SAMD11 (sterile alpha motif domain containing 11): red, (biallelic; Autosomal recessive retinitis pigmentosa) PMID:27734943
- EMC1 (ER membrane protein complex subunit 1): amber, (biallelic; ?Retinitis pigmentosa; Cerebellar atrophy, visual impairment, and psychomotor retardation) PMID:29271071 PMID:23105016
- PDE6A (phosphodiesterase 6A): green, (biallelic; Retinitis pigmentosa 43, 613810) PMID:35033039 PMID:34926197
- SEMA4A (semaphorin 4A): amber, (biallelic; Cone-rod dystrophy 10, 610283; Retinitis pigmentosa 35, 610282) PMID:16199541 PMID:28805479 | red, (monoallelic; Cone-rod dystrophy 10, 610283; Retinitis pigmentosa 35, 610282) PMID:16199541 PMID:28805479
- NEK2 (NIMA related kinase 2): amber, (biallelic; ?Retinitis pigmentosa 67, 615565) PMID:24043777
- SCLT1 (sodium channel and clathrin linker 1): red, (biallelic; Nonsyndromic retinitis pigmentosa) PMID:30425282
- CFAP418 (cilia and flagella associated protein 418): green, (biallelic; Achromatopsia, Cone, and Cone-rod Dystrophy; Retinitis pigmentosa 64, 614500)
- RP9 (RP9 pre-mRNA splicing factor): red, (monoallelic; Retinitis pigmentosa 9, 180104) PMID:16799052 PMID:16671097
- POMGNT1 (protein O-linked mannose N-acetylglucosaminyltransferase 1 (beta 1,2-)): green, (biallelic; Retinitis pigmentosa 76, MIM#617123) PMID:27391550 PMID:26908613
- GDF6 (growth differentiation factor 6): amber, (biallelic; Leber congenital amaurosis 17 MIM#615360) PMID:23307924
- OAT (ornithine aminotransferase): green, (biallelic; Gyrate atrophy of choroid and retina)
- TBC1D32 (TBC1 domain family member 32): green, (biallelic; Retinitis pigmentosa 100, MIM#	621280) PMID:37768732 PMID:39930170
- RDH8 (retinol dehydrogenase 8): red, (biallelic; Stargardt disease 5, MIM#	621259) PMID:37628710 PMID:18048336
- REEP6 (receptor accessory protein 6): green, (biallelic; Retinitis pigmentosa 77)
- NMNAT1 (nicotinamide nucleotide adenylyltransferase 1): green, (biallelic; Leber congenital amaurosis 9	MIM#608553) PMID:22842230 PMID:17132048
- ACTG1 (actin gamma 1): amber, (monoallelic; Retinitis pigmentosa MONDO:0019200, ACTG1-related)
- MFRP (membrane frizzled-related protein): green, (biallelic; Posterior Microphthalmia with Retinitis Pigmentosa, Foveoschisis, and Optic Disc Drusen)
- ARL2BP (ARF like GTPase 2 binding protein): green, (biallelic; Retinitis pigmentosa with or without situs inversus, 615434)
- IDH3B (isocitrate dehydrogenase (NAD(+)) 3 non-catalytic subunit beta): green, (biallelic; Retinitis pigmentosa 46, 612572)

Parent terms: is a Ophthalmological disorders
